Organism: Gallus gallus
Source: miRDB v6.0
Method: targets predicted by MirTarget, scored from 50 to 100; a score above 80 is most likely real

Predicted targets, score 80 to 90 (24):
ANKRD54 APCDD1 BEND5 C11orf97 C2orf49 CBP5B1 CHRAC1 DKK3 DPY19L1 EPAS1 FAM135A FRMD4A ISOC1 LOC101749641 MOCOS NMRAL1 NTPCR PDPN PNPLA4 RBPMS2 RPP30 TPK1 USP14 VSNL1

Predicted targets, score 90 to 100 (12):
OTUD7A, KIF1B, MGAT4A, PCDH18, NUP153, LOC101748538, TMEM174, GINS3, SACK1F, WWTR1, RGS10, SDF2

Transcript models since retired from RefSeq, score 80 or more (18):
- XM_015278175
- XM_015278179
- XM_015294992
- XM_004937738
- XM_015278177
- XM_015278176
- XM_015273987
- XM_015273997
- XM_015279003
- XM_015277715
- XM_015288909
- XM_001234328
- XM_015284802
- XM_015296671
- XM_015278173
- XM_015278178
- XM_015279004
- XM_015278174

microRNA: gga-miR-1715-5p
